Organism: Rattus norvegicus
Source: Alliance of Genome Resources disease annotations
Evidence codes: IEA electronic annotation

Associated genes (1):
- Rho (rhodopsin): implicated via orthology, IEA based on RHO (Hsa), Rho (Mmu)

Disease: congenital stationary night blindness autosomal dominant 1
A congenital stationary night blindness characterized by autosomal dominant inheritance that has material basis in mutations in the RHO gene on chromosome 3q22.1.
Identifier: DOID:0110862
Synonyms: CSNBAD1; rhodopsin-related congenital stationary night blindness
Parent terms: is a congenital stationary night blindness; is a autosomal dominant disease
